UMECLIDINIUM BROMIDE
Homo sapiens, DGIdb

Targets (6):
- CHRM1 (cholinergic receptor muscarinic 1): inhibitor; GuideToPharmacology
- CHRM5 (cholinergic receptor muscarinic 5): inhibitor; GuideToPharmacology, TTD
- CHRM3 (cholinergic receptor muscarinic 3): inhibitor; ChEMBL, DTC, GuideToPharmacology
- CHRM2 (cholinergic receptor muscarinic 2): inhibitor; GuideToPharmacology
- CYP2D6 (cytochrome P450 family 2 subfamily D member 6 (gene/pseudogene)): FDA, PharmGKB
- CHRM4 (cholinergic receptor muscarinic 4): inhibitor; GuideToPharmacology
